# FOXO3 (forkhead box O3)

Organism: Homo sapiens
Source: ChEA3 tissue library, brain
Content: genes co-expressed with the factor in samples of this tissue

Co-expressed genes (300):
ST8SIA5, TSPAN5, NFIX, SH3GL2, NPTX1, ATP1B2, SNAP91, FAM131B, ETV1, GAS7, GABBR1, MIR9-1HG, CLVS2, PTK2B, ZBTB4, KLF9, DIP2B, ENO2, TCF4, MADD, KCND2, CORO2B, NIPAL3, SPOCK1, NR1D2,
SEZ6L, CAMKK2, SEPTIN7, KCNK9, SLC6A1, AMER2, SCHIP1, ZBTB18, ATP6V1G2, TMEM151B, MARF1, CBX7, LANCL1, POU6F1, EPB41L3, SLC12A5, GRAMD1B, GABRD, DNM3, SCD5, CPLX2, GRIN2C, SPTB, CA10, KIAA0513,
SPOCK2, MCF2L, SYT11, THRA, GTF2IP4, RNF112, NTM, PSD3, ABLIM1, ATP2B2, SPTBN2, ADAM22, DGKG, TNXB, TIAM1, RP5-1187M17.10, NDRG4, MTCL2, GRM4, PLCXD3, CHGB, PHYHIP, BSN, TPCN1, FSTL5,
TSPYL1, PPFIA4, PPM1A, TLE2, MTSS1, DIRAS2, SPIRE1, SLC8A2, NISCH, MAPK8IP3, ANKH, GABRA6, GNAO1, GPR158, IQSEC3, PRKCA, STX1B, LRP4, KCNK1, DTNA, CLSTN3, KCNJ9, SCRN1, CNTNAP1, STXBP1,
SCAMP5, RTN4, NXPH3, MEF2D, SERINC1, TEF, ARHGEF7, DAB2IP, PKD1, MTSS2, CAMK2B, MT-ND2, SIRPA, SYNGR1, ATP1A1, OGA, NRXN2, CCSAP, PRNP, NPIPA1, MT-CO1, SRCIN1, HSPB2, SH3BP5, CHN2,
MT-ND4, ADD1, RASGRF1, HTR5A, SNAP25, PTPN4, DOC2B, NECAP1, CBLN3, CLSTN1, BEND6, ALS2, ATP1A2, DKK3, B3GAT1, NMNAT2, GPM6B, JPH4, SLC6A17, RUSC2, KAT2B, TOM1L2, CALCOCO1, ATP6V0A1, UBL3,
COBL, SEMA3G, CCDC88B, EIF4A2, MLLT6, DENND5A, KCNC3, ARHGAP21, CALN1, TMEM229B, CKB, RAB37, ARHGEF3, PPM1H, FAM168A, KCNJ10, NDRG2, FAT2, SYT4, KIF5A, TPPP, ZNF365, DLG4, TRIM9, GPM6A,
WSCD2, RTN1, ALDOC, SCN1B, DLGAP1, JADE2, RAB6A, NACC2, PJA2, RTN3, MYORG, GLS2, KCNC1, PIP5K1C, CDH22, PPP2R5B, CLASP2, SORT1, RELN, RAP1GAP2, KCNA2, APBB1, CPE, NR1D1, ATP1A3,
GABRA1, ADAM11, ITPKB, PI4KA, CPEB4, TUBB4A, PPIP5K1, PPP2R2C, IL16, PSD2, GABRG2, CDK5R1, SYBU, CD99L2, PDZD4, CLIP3, RORA, RB1CC1, FAIM2, GRIA4, KCTD2, KNDC1, ABTB1, GABARAPL1, CTSF,
DNAJB2, ARFGEF3, AGAP2, HID1, SFXN3, ATP2B3, TMCC2, NRN1, AC138969.4, MTURN, RPH3A, DNM1, YPEL5, RP3-403A15.5, FBXO41, GDI1, FXYD6, FAM107A, MINK1, CADM2, ZYG11B, KBTBD11, PPP3R1, SLC6A7, GRIA1,
KIF1A, CTNND2, EZH1, OPCML, MAP4, ARHGEF2, KIF5C, UNC5A, CLDND1, GOLGA7B, SV2A, KLC2, NSF, PACSIN1, MBNL2, SORBS1, HPCAL4, GRM1, GPR12, IPCEF1, USP32P2, HSPB2-C11orf52, TRIM2, TUBGCP6, CLU,
NEURL1, ADCY1, PHYHIPL, ITPR1, MICU3, NCDN, SLC1A3, SYN2, CKMT1B, FOXG1, PIK3CB, PRKCE, PCDHGC3, RASGRP1, KIFAP3, TCEAL2, CDKN1B, ATP2A2, IQSEC2, TMEM63C, PRUNE2, IQSEC1, ARHGEF25, CDC50A, CADM3
